microRNA set: smooth muscle cell migration (GO:0014909)
Species: Mus musculus
Database: miEAA, GO Annotations indirect mature

microRNAs (59):
mmu-miR-410-3p, mmu-miR-195a-5p, mmu-miR-34a-5p, mmu-miR-1199-5p, mmu-miR-26a-5p, mmu-miR-148a-3p, mmu-miR-210-3p, mmu-miR-466e-5p, mmu-miR-377-3p, mmu-miR-466f-3p, mmu-miR-503-5p, mmu-miR-301b-3p, mmu-miR-466k, mmu-miR-421-3p, mmu-miR-329-3p, mmu-miR-425-5p, mmu-miR-495-3p, mmu-miR-497a-5p, mmu-miR-466o-3p, mmu-miR-466a-5p, mmu-miR-30e-5p, mmu-miR-3105-3p, mmu-miR-9-5p, mmu-miR-466d-5p, mmu-miR-344d-3p,
mmu-miR-466l-5p, mmu-miR-136-5p, mmu-miR-362-3p, mmu-miR-1960, mmu-miR-452-3p, mmu-miR-677-5p, mmu-miR-1904, mmu-miR-181a-5p, mmu-miR-148b-3p, mmu-miR-5123, mmu-miR-429-3p, mmu-miR-16-5p, mmu-miR-3092-3p, mmu-miR-204-5p, mmu-miR-466i-5p, mmu-miR-466i-3p, mmu-miR-1192, mmu-miR-298-5p, mmu-miR-1187, mmu-miR-449a-5p, mmu-miR-15a-5p, mmu-miR-152-3p, mmu-miR-342-3p, mmu-miR-759, mmu-miR-3098-3p,
mmu-miR-22-3p, mmu-miR-340-5p, mmu-miR-466m-3p, mmu-miR-543-3p, mmu-miR-883a-5p, mmu-miR-1894-5p, mmu-miR-34b-5p, mmu-miR-344e-3p, mmu-miR-466p-5p
